microRNA set: P00043 Muscarinic acetylcholine receptor 2 and 4 signaling pathway
Species: Rattus norvegicus
Database: miEAA, miRWalk Pathways mature

microRNAs (10):
rno-miR-29c-3p, rno-miR-29a-3p, rno-miR-30a-5p, rno-miR-24-3p, rno-miR-146a-5p, rno-miR-290, rno-miR-298-5p, rno-miR-497-5p, rno-miR-29b-3p, rno-miR-128-3p
